Organism: Mus musculus
Source: miEAA, GO Annotations indirect mature

microRNAs (16):
mmu-miR-34b-5p mmu-miR-760-3p mmu-miR-343 mmu-miR-149-5p mmu-miR-190a-5p mmu-miR-3473c mmu-miR-3473d mmu-miR-1930-5p mmu-miR-9-5p mmu-miR-340-5p mmu-miR-19b-3p mmu-miR-1896 mmu-miR-3064-5p mmu-miR-674-5p mmu-miR-3085-3p mmu-miR-362-5p

microRNA set: secretion by cell (GO:0032940)
